Organism: Homo sapiens
Source: Harmonizome dataset CCLE Cell Line Gene CNV Profiles
Set type: cell line
Association: gene-cell line associations by copy number variation of gene across cell lines
Measurement: copy number variation by microarray

High copy number (354):
BOLA2 LOC388242 SLX1A SLX1B BOLA2B SULT1A4 SULT1A3 SLX1B-SULT1A4 SLX1A-SULT1A3 LOC606724 LOC613038 SMG1P2 ZHX1 SACK1A MIR4663 ATAD2 C8orf76 ZHX1-C8orf76 WWC3 RNF139 TYW2 RAB33B SETD7 MGST2 SLC7A11
LINC00499 NOCT NAA15 FER1L6-AS1 FAM91A1 FER1L6 MGARP NDUFC1 ELF2 TMEM65 LINC00964 ZNF572 SQLE WASHC5 MAML3 SERINC2 THSD7B SLC7A11-AS1 LINC00616 ANXA13 KLHL38 NTAQ1 FBXO32 LCLAT1 TATDN1
MTSS1 NDUFB9 MIR651 TRIB1 NKAIN1 CSMD2-AS1 ARHGAP24 HMGB4 LDC1P LINC01226 MAP7D1 TRAPPC3 COL16A1 PEF1 FABP3 LOC643339 FAM229A MARCKSL1 TSSK3 BSDC1 MIR3605 NHSL3 ZBTB8B YARS1 TSLIG1
TMEM54 HPCA SYNC S100PBP FNDC5 RBBP4 TRIM62 ZNF362 ZBTB8A AK2 AZIN2 MIR4254 SFPQ SF3A3 HDAC1 LCK TMEM39B KPNA6 ADGRB2 KHDRBS1 SNRNP40 C1orf94 GJA4 GJB3 GJB4
GJB5 STK40 LSM10 PHC2 ZSCAN20 CSF3R ADPRS TEKT2 COL8A2 TINAGL1 HCRTR1 ZCCHC17 MTMR9LP EIF3I IQCC TMEM234 FAM167B CCDC28B DCDC2B TXLNA LINC01060 MNMIP1 EVA1B THRAP3 RNF19B
NCDN KIAA0319L PTP4A2 EPHA10 MIR3659 MTF1 MANEAL YRDC C1orf122 FHL3 POU3F1 UTP11 INPP5B LINC01343 C1orf216 CLSPN PUM1 GRAP2 TFAP2E PSMB2 LOC653160 ZMYM1 TMEM35B MIR4767 ZMYM6
MIR4255 MRPS15 OSCP1 AGO4 DLGAP3 SMIM12 AGO3 AGO1 NSMCE2 CSMD2 DEPDC7 ZMYM4 KIAA1549L SPOCD1 LINC00861 MIR5581 MEAF6 ZC3H12A GRIK3 LITATS1 RSPO1 FAM153A DNALI1 GNL2 LRATD2
MYCBP RRAGC NDUFS5 AKIRIN1 CSTF3-DT CSTF3 LINC00294 TCP11L1 SNIP1 CROCCP3 GJA9-MYCBP GJA9 RHBDL2 HIPK3 PUDP AIRIM CDCA8 SERHL2 SESTD1 IGSF3 BCL11B SERHL NCOA7 PCAT1 MIR1208
LINC00977 RRP7A NF1P2 MIR1207 BID BCL2L13 MIR1206 KLC4 PCDH18 ROCK1P1 MIR3198-1 FBXW4P1 MFSD11 CACNA1C-AS1 MIR1205 BCR RAB36 MACF1 CASC8 PEX26 GPIHBP1 MICAL3 POU5F1B TUBA8 FLJ41941
MIR648 ZNF623 LY6E LY6S-AS1 PUF60 NRBP2 MIR937 SCRIB ADGRB1 JRK LYPD2 SLURP1 THEM6 ARC CYP11B1 GML PSCA LY6K LOC100288181 CYP11B2 LY6E-DT HSF2BP PVT1 PTP4A3 MROH5
SACK1H MIR4664 IQANK1 EPPK1 LMO2 PYCR3 TIGD5 SCX HSF1 BOP1 DGAT1 SCRT1 CATSPERQ LY6H GPR20 LINC01300 GSDMD MIR661 CCDC38 CCDC166 LINC02878 MAPK15 RSPH14 GNAZ ZC3H3
EXOSC4 SHARPIN MAF1 WDR97 CYC1 SPATC1 GRINA PARP10 GPAA1 OPLAH LINC00051 MIR4472-1 GFUS DENND3 TSNARE1 TTTY22 CHRAC1 MAFA SLC52A2 FBXL6 RHPN1-AS1 RHPN1 NAPRT EEF1D MROH6
PPP1R16A ZNF34 ZNF251 ARHGAP39 LRRC24 SLC33A2 C8orf82 RECQL4 LRRC14 SLC45A4 GPT EXD3 PLEC ZNF707 SLC39A4 VPS28 C11orf91 CD59 CPSF1 MIR939 MIR1234 MROH1 TONSL ADCK5 C8orf33
HGH1 KCNK9 ZNF517 RPL8 COMMD5 ZNF7 MIR1204 TRAPPC9 ZNF250 ZNF696 GLI4 ZFP41 FBXO3 FOXH1 AGO2 TOP1MT KIFC2 TMED10P1 ZNF252P-AS1 ZNF16 SYT2 ZNF252P SLC25A1 HERC2P2 CLTCL1
POM121L8P MRPL40 CAPRIN1 NAT10

Low copy number (1152):
MIR517B MIR520G MIR520D IQCK NLRP1 DPP10-AS1 BOLL TKTL1 LHX2 MIR601 CRB2 GAPVD1 MIR548F4 SLC25A25-AS1 PTGES2-DT PTGES2 ODF2 BBLN COQ4 SLC27A4 TRUB2 MIR219A2 MIR219B CERCAM SWI5
URM1 GOLGA2 OPRM1 OR1J4 OR1J2 OR1J1 OR1L8 OR1N2 OR1N1 OR1L4 OR1L3 OR1L1 MIR600HG MIR600 STRBP GPR21 ZBTB26 ZBTB6 RABEPK HSPA5 ADGRD2 NR5A1 LOC100129034 GOLGA1 ARPC5L
RPL35 WDR38 NRON GLE1 ZER1 SLC25A25 NAIF1 EEIG1 DPM2 PIP5KL1 ST6GALNAC4 ST6GALNAC6 CIZ1 MIR199B MIR3154 MIR181B2 MIR181A2 ZBTB43 MIR181A2HG MIR2861 CDK9 MIR3960 FPGS CFAP157 MIR3911
PTRH1 STXBP1 TTC16 SH2D3C TOR2A ZBTB34 C9orf78 PTGS1 LHX6 MRRF RBM18 MORN5 NDUFA8 SNORD90 OR5C1 OR1K1 OR1B1 OR1L6 OR1Q1 RPL12 SNORA65 ZNF79 KCNK10 MEGF9 CDK5RAP2
OLFML2A NEK6 MAPKAP1 PBX3 RAG1 RAG2 TRAF6 SH3GLB2 DOLK SPOUT1 TBC1D13 ENDOG PHYHD1 LRRC8A ZDHHC12 LOC100506100 PKN3 AK1 MIR4672 ANGPTL2 DYNC2I2 DNM1 SPTAN1 ENG BDNF-AS
BBOX1 CCDC34 LIN7C SLC5A12 FIBIN NTMT1 ASB6 PTGES TOR1A TOR1B NIBAN2 SCAI PDCL RC3H2 MIR3973 BDNF FJX1 EXOSC2 LRSAM1 FOXD4L5 LOC100288842 PSMD5 PSMB7 SLC2A8 MVB12B
KIF12 AMBP GARNL3 LRRC37A5P GNG10 UGCG MIR4668 SHOC1 SUSD1 CRAT LINC02913 KLF4 LINC00963 IER5L SET KYAT1 NUP188 LCN2 NR6A1 LINC00474 GPR107 NCS1 PPP6C C9orf50 MIR610
EIF3M RNU6-16P KIF18A GGTA1P MIR4478 RABGAP1 OR13D1 LOC286367 OR13C9 OR13C4 OR13F1 RCN1 PRDM12 PAX6 FSHB ARL14EP MIGA2 LOC100272217 FBXW2 CUTALP PHF19 TRIM44 TMEM268 ATP6V1G1 MIR455
OR2K2 SLC46A2 POLE3 ALAD HDHD3 BSPRY C9orf43 DOLPP1 SNORA70C TRIM32 CCDC73 PRRG4 RAD23B PTPA MUC15 RALGPS1 PRRX2 OR13C3 OR13C8 BRINP1 NIPSNAP3A NIPSNAP3B TLR4 ASS1 AKAP9
PPP3R2 RNF20 KCNA4 IMMP1L C5 TRAF1 SMC2 FRRS1L ACTL7B ACTL7A MIR32 TMEM245 ABITRAM SLC31A2 FKBP15 PRPF4 RNF183 CDC26 DCDC1 TXN TAL2 TXNDC8 RGS3 WDR31 QSER1
TMEM38B IFTAP CD44 LGR4 FOXD4L3 ZNG1E PAX6-AS1 MIR147A TEC PGAP4 GSN FUBP3 ANKRD20A4P FKTN FANCF CCDC179 GAS2 COMMD9 CNTRL CALCB CALCA COPB1 PTH LMX1B CYP2R1
FAM225A PDE3B ELP1 MSANTD3-TMEFF1 TMEFF1 CAVIN4 SLC31A1 ZFP37 TNFSF15 LOC100505478 TNFSF8 PTCSC3 INIP TTLL11 SLC44A1 FSD1L RAB14 BAAT ZNF189 MRPL50 ALDOB GRIN3A STOM SAAL1 MRGPRX3
SAA3P SAA1 LOC494141 LDHA SAA2-SAA4 SAA4 SAA2 MIR2278 MIR3074 MIR24-1 MIR27B MIR23B PAMR1 SVIP ABL1 CTNNAL1 C11orf58 PIK3C2A RASSF10 BTBD10 PTPN3 MSANTD3 MUSK STX17-AS1 ECPAS
SNX30 ZNF618 METTL15 MRGPRX2 ZNF483 PTGR1 SPTY2D1 TSG101 MISFA LDHAL6A TMEM86A UEVLD IGSF22 CCDC180 SLC35D2 XPA NCBP1 FNBP1 ANP32B HEMGN TRMO FOXE1 USP20 DBX1 HTATIP2
PRMT3 KCNC1 TPH1 MYOD1 USH1C MPPED2 MRGPRX4 FANCC ANO5 SLC17A6 WHRN LOC440028 SWAP70 WT1 TEX10 OR7E14P PSMA1 MIR4486 MIR4694 LOC100126784 BDP1 NUCB2 NAV2-AS5 NCR3LG1 RRAS2
TNC LINC00958 PARVA AKNA NANS TRIM14 SLC1A2 HSDL2 DNAJC25 DNAJC25-GNG10 ZNF608 ZDHHC13 ZNF510 ZNF782 LOC100132781 LOC441455 HABP4 PRXL2C ZNF367 LDHC FAM225B CTSV GAS2L1P2 LOC158434 SUGT1P4-STRA6LP-CCDC180
LOC100499484 HSD17B3 TDRD7 TMOD1 GTF2H1 HPS5 FBP1 FBP2 ADM MTRNR2L8 MIR4485 SBF2-AS1 TMEM9B SCUBE2 KRT8P41 NRIP3 MIR5691 C11orf16 WEE1 ASCL3 RPS13 MIRLET7F1 MIRLET7A1 MIRLET7D SLC71A2
LINC02603 NUTM2F MIR4291 BARX1 PTPDC1 BMAL1 STX17 ALG2 SEC61B GALNT12 ANKS6 NR4A3 SNORA3A RPL27A SNORA3B TRIM66 AKIP1 ORM1 EMB CDC14B NINJ1 FAM120AOS DAB2IP ANKRD19P BICD2
SNORA84 MIR3651 LOC100128361 LINC00475 FGD3 NOL8 LINC00092 OGN TSTD2 RNF216 ANO3 TBC1D2 DGKH ZNF143 LOC644656 LPAR1 LYVE1 RNF141 ZBED5 SNORD97 EIF4G2 ZBED5-AS1 MIR4299 WT1-AS LOC100132077
ERP44 ZNF169 E2F8 SOX6 MIR5707 IL6ST TGFBR1 RIC3 CSRP3 HNRNPK QNG1 MIR7-1 SLC28A3 ZNF883 SLC71A3P FAM120A2P OMD OR2T27 LOC100128076 IPPK LOC158435 ASPN SUSD3 SNORA23 IPO7
NLRP10 OR10A6 OR10A2 OR10A4 OR2D2 OR2D3 CYB5R2 RBMXL2 ZNF214 LOC728743 RARRES2 REPIN1 LINC00996 ZNF775 LRRC61 ZBED10P GIMAP8 GIMAP7 CYLC2 MIR595 NLRP14 OR13C5 LOC440896 OR13C2 PLPPR1
GIMAP4 GIMAP6 GIMAP5 GIMAP1 GIMAP1-GIMAP5 GIMAP2 ELP4 SERGEF KCNH2 TMEM176A TMEM176B ABCB8 ASIC3 TMUB1 CSNK2A3 CTR9 GPR158 ZNF786 ZNF425 ZNF398 KRABD3 SSPOP ZNF467 GBX1 ASB10
PRKAG2-AS1 LINC01003 FABP5P3 DENND1A NAV2-AS4 DENND5A MIR3907 CRYGN WDR86-AS1 RHEB WDR86 MIR671 ABCF2 SMARCD3 CHPF2 ISCA1 STK33 EIF3F DIAPH2 RMI1 GKAP1 TUT7 COL27A1 AOPEP ZNF783
ZNF212 ZNF746 ZNF777 FAM120A WNK2 PHF2 SPON1 SPATA31D5P SPATA31D4 DKK3 ZNF484 PTBP3 OR5P3 OR10A3 OR6A2 OR2AG1 OVCH2 SMPD1 APBB1 CAVIN3 CNGA4 OR10A5 CCKBR MRPL17 INSIG1
GVINP1 UBQLN1 IDNK KRTAP2-3 ACTR3C ABCA1 FASTK KIAA1958 FAR1 CNPY1 SHH PAXIP1-DT HTR5A-AS1 AOC1 INVS IRAG1-AS1 PRR5L SLC6A5 MYOM3 ZNF282 GAS1 LOC100506834 C7orf33 CORO2A MIR378F
PNRC2 XRCC2 IFNLR1 KIF27 NUB1 ERCC6L2-AS1 GALE LYPLA2 HMGCL CNR2 FUCA1 TLE1 GADD45G NAA35 NIPAL3 GRHL3 SRRM1 SPATA31D3 SPATA31D1 LOC286238 MIR4289 S1PR3 LOC155060 NFIL3 MIR4670
SPTLC1 LOC100129316 PTPN5 DELEC1 OR56A4 OR56A1 OR2AG2 TRIM3 RRP8 TIMM10B ILK ARFIP2 C11orf42 FHIP1B OR52W1 OR52B2 TAF10 DCHS1 TPP1 PDIA4 PAXIP1 PAXIP1-AS2 ESYT2 KRTAP2-2 EN2
LOC285889 RNF32-DT RNF32 MNX1 MNX1-AS1 ACTR3B USP47 HTR5A AMPD3 LOC100507346 GALNT11 TUB IL22RA1 LINC00244 MIR4290 LOC494127 LINC02872 LDLRAD3 SRSF10 HNRNPR ZNF436-AS1 ZNF436 LINC00689 ZNF767P CKS2
MIR3153 MIR153-2 AGAP3 INSC LOC284632 ASTN2-AS1 RPL11 ELOA ELOA-AS1 ID3 PITHD1 ASAP3 PLEKHA7 LMO1 ZNG1F FOXD4L6 GOLM1 SPATA31C2 CDK20 RCAN3AS RCAN3 STPG1 OR52E6 OR52N2 ROR2
LINC01501 MIR3910-1 MIR3910-2 AUH ECM2 C9orf152 ERCC6L2 TRIM5 TRIM34 TRIM6 TRIM6-TRIM34 OR56B4 HPX DYNC2I1 OR56A3 OR56A5 RASEF OR52E4 MED26 LMBR1 SNORD103C SDC3 SLC4A2 UBE3C CTSLP8
MIR548AU DPP10 CDK5 RFK RPSAP9 NOM1 SPATA31E1 LOC392364 MECR TEX46 LOC286370 HTR1D PGM5P2 SECISBP2 ATG9B RUNX3 E2F2 LOC389765 FOXB2 PCA3 PAPPA NXNL2 OR52N4 UBQLN3 UBQLNL
OR56B1 OR51I1 OR52B6 OR52H1 OR51B4 OR51B6 OR51B2 OR52D1 OR51M1 KLK15 KCNJ11 SNORD103B SNORD103A C1QA EPHA8 MIR4684 ZBTB40 TMEM200B SVEP1 CTSL WNT4 CTSL3P CUL1 LDLRAD2 LOC440173
C9orf40 CARNMT1 DNAJB6 CLIC4 ABCC8 TLE4 CENPP TCEA3 UNQ6494 OR52L1 LOC441454 DIRAS2 OR51Q1 OR51I2 DNHD1 PPFIBP2 MMP26 OR51L1 OR52E2 OR52J3 OR52A1 OR52A5 HBBP1 HBD HBE1
HBB TRPM6 C1QC LINC00339 MIR4253 CDC42 MATN1-AS1 SRSF4 KCND2 MIR3115 KDM1A PTPRU EPB41L4B TMEM41B SNORD99 SNORA61 SNHG12 SNORA16A SNORA44 GALNTL5 RAB42 RNU11 ZNF462 TAF12 PALM2AKAP2
TRNAU1AP SHC3 OPRD1 OLFML1 SEMA4D C9orf153 NCMAP SPIN1 NTRK2 ZFAND5 ALDH1A1 FLJ20518 LOC286359 KMT2C BAG1 SPINK4 HBG1 OR51V1 AQP7 NFX1 CHMP5 RORB MATN1 VPS13A-AS1 CEP78
GABBR2 EPB41 IRAG1 NMRK1 PSAT1 ATP6V0E2 ZNF215 MIR204 MICAL2 YTHDF2 GMEB1 DNAJA1 SYT9 DENND2B AGTPBP1 XKR8 RPA2 PPP1R8 SCARNA1 THEMIS2 ATP5IF1 EYA3 DNAJC8 STX12 GDA
TRIM22 NCAPG2 CCDC107 SIT1 RMRP ARHGEF39 TESK1 MIR4667 CD72 SMU1 CIMIP2B MED18 CREB3 TLN1 TPM2 CA9 MSMP GBA2 NPR2 RGP1 SPAG8 FAM221B HINT2 HRCT1 SPAAR
OR13J1 TMEM8B OR2S2 ZNF862 CELA3B SESN2 MDS2 CFAP95-DT HHAT PTAR1 DCAF12 MAMDC2-AS1 USP48 EZH2 ATP6V0E2-AS1 ATP8B5P AQP3 IARS1 IFI6 C9orf57 B4GALT1 LOC100506585 SUGT1P1 ANKRD18B FGR
ANXA2P2 PTENP1 PRSS3 RBM33 PHACTR4 VPS13A CARD19 SMC5-DT UBAP1 MYORG SPMIP6 NUDT2 MIR4420 CEMIP2 ALLC SPATA31F2P DNAJB5 FANCG ATOSB VCP STOML2 PIGO SPATA31G1 SPATA31F1 CCL21
CCL19 CCL27 IL11RA SMPDL3B CNTFR-AS1 PTAFR FAM76A PHF24 PTCH1 RHOG PGAP2 HBG2 NOL6 CD164L2 GPR3 SNORD121A C1QB ANXA1 EPHB2 TEAD1 LUZP1 KLF9 MIR548AC SMC5 ENHO
KIF24 DNAI1 FAM219A OSTF1 CCIN SYTL1 LOC644961 TMEM222 GNE UNC13B RPP25L SNHG3 RCC1 ABHD17B KRTAP5-AS1 KRTAP5-4 KRTAP5-1 KRTAP5-2 DUSP8 C9orf85 MRGPRG OR7E12P MRGPRE MRGPRG-AS1 ZNF195
GALT SIGMAR1 DAB1 RPL21P28 LOC100506082 PRUNE2 ART1 NUP98 CHRNA10 TH INS TRPM5 TSPAN32 ASCL2 C11orf21 CD81 TSSC4 MIR4686 MIR4687 KCNQ1DN FCN3 MAP3K6 GSTT4 APTX RECK
AHDC1 WASF2 OR52K1 TRIM21 OR51D1 TRIM68 OR51E2 OR52I2 OR52I1 CFAP95 GNAQ RNF38 OR51F1 CLTA ART5 WDTC1 KRTAP5-5 CTSD IFITM10 KRTAP5-3 OR52B4 TSSC2 PRKAG2 RRM1 OR52E8
IGF2 INS-IGF2 MIR483 IGF2-AS SLC9A1 OR51E1 RUSC2 DCTN3 UBE2R2 ARID3C PABIR1 TMEM252 OR52K2 OR52M1 MELK OR51T1 OR51S1 OR51F2 OR52R1 PGM5-AS1 KRTAP5-6 FAM99B LAPTM5 MIR4298 TNNT3
LOC646471 MTFR1L SELENON PAQR7 AUNIP LOC654342 OR51G2 OR51G1 SLC67A1-AS SLC67A1 CDKN1C PHLDA2 NAP1L4 CARS1 SNORA54 SYF2 RSRP1 VIPR2 KCNQ1OT1 LSP1 SYT8 TNNI2 PRKACG GNA14 C11orf40
LDLRAP1 TRNP1 TENT5B MUC6 TMEM215 TOLLIP MUC2 TOLLIP-DT LOC729737 FRMD3 FAM99A MIR3917 STMN1 SLC30A2 TRIM63 MIR4540 MIR4475 CNTFR PGM5 PDIK1L FAM110D ZNF593 CNKSR1 CATSPER4 SH3BGRL3
CEP85 TAF1L

Set: JURLMK1
cell line derived from haematopoietic and lymphoid tissue (Cancer Cell Line Encyclopedia)
